# protoheme IX farnesyltransferase activity

Organism: Drosophila melanogaster
Source: Gene Ontology annotations
Aspect: molecular function
Evidence codes: IBA biological aspect of ancestor; IEA electronic annotation

Catalysis of the reaction: protoheme IX + (2E,6E)-farnesyl diphosphate + H2O = heme O + diphosphate.

Genes annotated directly (1):
- Cox10 (Cytochrome c oxidase assembly factor 10): enables, IEA; IBA

Identifier: GO:0008495
Synonyms: haem O synthase activity; heme A:farnesyltransferase activity; heme O synthase activity; protohaem IX farnesyltransferase activity
Parent terms: is a prenyltransferase activity
